Regulon: NF-YB1 binding targets
Species: Arabidopsis thaliana
Database: Plant Cistrome DAP-seq (O'Malley et al. 2016)
Family: CCAATHAP3
Product: nuclear factor Y, subunit B1
GEO sample: GSM1925270
Assay: DAP-seq on native, methylated leaf genomic DNA
Peaks: 311
Target rule: peak summit from 1,000 bp upstream to 200 bp downstream of the gene start

Genes with a peak near their start (69):
AT2G16790, AT5G05550, AT2G37195, AT3G03456, AT2G13547, IPK2a, AT3G11405, AT1G43260, AT3G06962, AT2G27900, BBX30, AT3G58700, AT4G03590, ATKDSA2, AT4G00005, AT1G10180, AT5G18750, AT2G01021, AT1G07310, EMB2771, JAX1, AT2G08986, BARD1, NUDX14, AAP8,
EC1.5, AT2G01023, AT5G07760, AT2G07687, AT5G05960, AT2G01020, AT3G44950, AT2G33180, EDA9, AT3G41979, CLPP6, IPP2, POD1, ADSS, AT4G32160, AT1G52860, AT4G11985, FCLY, AT5G19875, FRUCT5, AT1G05430, AT2G01010, AT3G59270, AT5G18748, AT5G07360,
AT2G05400, AT1G27890, AT1G64235, PDE320, AT5G57860, AT5G06010, HMGB6, AT4G15820, MIR164b, AT5G64730, AT4G25150, LRL1, AT1G69480, AT4G15810, AT1G73885, AT4G25370, AT1G79130, MEE60, AtkdsA1
